Organism: Homo sapiens
Source: miEAA, TransmiR Transcription factors precursor

microRNAs (1113):
hsa-let-7a-2, hsa-let-7a-3, hsa-let-7a-5p, hsa-let-7b, hsa-let-7c, hsa-let-7e, hsa-let-7f-2, hsa-let-7g, hsa-let-7i, hsa-mir-100, hsa-mir-101-1, hsa-mir-101-2, hsa-mir-10392, hsa-mir-10393, hsa-mir-10394, hsa-mir-10395, hsa-mir-10396a, hsa-mir-10397, hsa-mir-10398, hsa-mir-10399, hsa-mir-103a-1, hsa-mir-103a-2, hsa-mir-10400, hsa-mir-10522, hsa-mir-10523,
hsa-mir-10525, hsa-mir-10526, hsa-mir-106b, hsa-mir-107, hsa-mir-10a, hsa-mir-11401, hsa-mir-1178, hsa-mir-1179, hsa-mir-1180, hsa-mir-1181, hsa-mir-1183, hsa-mir-1184-1, hsa-mir-1184-2, hsa-mir-1184-3, hsa-mir-1199, hsa-mir-1200, hsa-mir-1203, hsa-mir-1204, hsa-mir-1205, hsa-mir-1206, hsa-mir-1207, hsa-mir-12114, hsa-mir-12115, hsa-mir-12119, hsa-mir-12121,
hsa-mir-12122, hsa-mir-12127, hsa-mir-12130, hsa-mir-12132, hsa-mir-12133, hsa-mir-12135, hsa-mir-12136, hsa-mir-1224, hsa-mir-1225, hsa-mir-1226, hsa-mir-1227, hsa-mir-1228, hsa-mir-1229, hsa-mir-1231, hsa-mir-1233-1, hsa-mir-1233-2, hsa-mir-1234, hsa-mir-1236, hsa-mir-1237, hsa-mir-1238, hsa-mir-124-3, hsa-mir-1243, hsa-mir-1244-1, hsa-mir-1248, hsa-mir-1249,
hsa-mir-1250, hsa-mir-1251, hsa-mir-1252, hsa-mir-1253, hsa-mir-1255a, hsa-mir-1255b-2, hsa-mir-1256, hsa-mir-125a, hsa-mir-125b-1, hsa-mir-125b-2, hsa-mir-126, hsa-mir-1260a, hsa-mir-1262, hsa-mir-1266, hsa-mir-1267, hsa-mir-1268a, hsa-mir-1268b, hsa-mir-127, hsa-mir-1271, hsa-mir-1272, hsa-mir-1273c, hsa-mir-1275, hsa-mir-1276, hsa-mir-1277, hsa-mir-1278,
hsa-mir-128-1, hsa-mir-128-2, hsa-mir-1281, hsa-mir-1284, hsa-mir-1285-1, hsa-mir-1286, hsa-mir-1287, hsa-mir-1288, hsa-mir-1289-1, hsa-mir-1289-2, hsa-mir-129-2, hsa-mir-1290, hsa-mir-1291, hsa-mir-1292, hsa-mir-1293, hsa-mir-1294, hsa-mir-1296, hsa-mir-1301, hsa-mir-1302-10, hsa-mir-1302-11, hsa-mir-1302-2, hsa-mir-1302-3, hsa-mir-1302-9, hsa-mir-1303, hsa-mir-1304,
hsa-mir-1306, hsa-mir-1307, hsa-mir-130a, hsa-mir-132, hsa-mir-1322, hsa-mir-1343, hsa-mir-135a-2, hsa-mir-135b, hsa-mir-137, hsa-mir-139, hsa-mir-140, hsa-mir-141, hsa-mir-143, hsa-mir-145, hsa-mir-1469, hsa-mir-146a, hsa-mir-146b, hsa-mir-147b, hsa-mir-148a, hsa-mir-148b, hsa-mir-149, hsa-mir-151a, hsa-mir-152, hsa-mir-153-1, hsa-mir-153-2,
hsa-mir-1537, hsa-mir-1538, hsa-mir-1539, hsa-mir-155, hsa-mir-15a, hsa-mir-15b, hsa-mir-16-1, hsa-mir-16-2, hsa-mir-17, hsa-mir-181a-1, hsa-mir-181a-2, hsa-mir-181b-1, hsa-mir-181b-2, hsa-mir-181c, hsa-mir-181d, hsa-mir-182, hsa-mir-1825, hsa-mir-183, hsa-mir-184, hsa-mir-1843, hsa-mir-185, hsa-mir-186, hsa-mir-188, hsa-mir-18a, hsa-mir-1908,
hsa-mir-1909, hsa-mir-190b, hsa-mir-191, hsa-mir-1910, hsa-mir-1913, hsa-mir-1914, hsa-mir-1915, hsa-mir-192, hsa-mir-193a, hsa-mir-193b, hsa-mir-194-2, hsa-mir-195, hsa-mir-196a-1, hsa-mir-196b, hsa-mir-199a-1, hsa-mir-199a-2, hsa-mir-19a, hsa-mir-19b-1, hsa-mir-200a, hsa-mir-200b, hsa-mir-200c, hsa-mir-203a, hsa-mir-203b, hsa-mir-204, hsa-mir-205,
hsa-mir-2052, hsa-mir-20a, hsa-mir-21, hsa-mir-210, hsa-mir-2110, hsa-mir-2116, hsa-mir-2117, hsa-mir-212, hsa-mir-214, hsa-mir-218-2, hsa-mir-219a-1, hsa-mir-22, hsa-mir-224, hsa-mir-2276, hsa-mir-2277, hsa-mir-2278, hsa-mir-2355, hsa-mir-23a, hsa-mir-23b, hsa-mir-24-1, hsa-mir-24-2, hsa-mir-2467, hsa-mir-25, hsa-mir-2682, hsa-mir-26a-1,
hsa-mir-26a-2, hsa-mir-26b, hsa-mir-27a, hsa-mir-27b, hsa-mir-28, hsa-mir-2861, hsa-mir-2909, hsa-mir-29b-2, hsa-mir-29c, hsa-mir-301a, hsa-mir-3064, hsa-mir-30a, hsa-mir-30b, hsa-mir-30c-1, hsa-mir-30c-2, hsa-mir-30d, hsa-mir-30e, hsa-mir-3115, hsa-mir-3116-1, hsa-mir-3120, hsa-mir-3121, hsa-mir-3122, hsa-mir-3124, hsa-mir-3125, hsa-mir-3126,
hsa-mir-3127, hsa-mir-3128, hsa-mir-3130-2, hsa-mir-3131, hsa-mir-3132, hsa-mir-3133, hsa-mir-3134, hsa-mir-3135a, hsa-mir-3136, hsa-mir-3137, hsa-mir-3138, hsa-mir-3139, hsa-mir-3140, hsa-mir-3143, hsa-mir-3145, hsa-mir-3146, hsa-mir-3147, hsa-mir-3150a, hsa-mir-3153, hsa-mir-3155a, hsa-mir-3155b, hsa-mir-3157, hsa-mir-3158-1, hsa-mir-3158-2, hsa-mir-3159,
hsa-mir-3160-1, hsa-mir-3161, hsa-mir-3162, hsa-mir-3163, hsa-mir-3164, hsa-mir-3165, hsa-mir-3166, hsa-mir-3170, hsa-mir-3171, hsa-mir-3173, hsa-mir-3174, hsa-mir-3175, hsa-mir-3176, hsa-mir-3177, hsa-mir-3178, hsa-mir-3180-1, hsa-mir-3180-2, hsa-mir-3180-3, hsa-mir-3180-4, hsa-mir-3180-5, hsa-mir-3181, hsa-mir-3183, hsa-mir-3184, hsa-mir-3188, hsa-mir-3189,
hsa-mir-3190, hsa-mir-3191, hsa-mir-3192, hsa-mir-3193, hsa-mir-3194, hsa-mir-3196, hsa-mir-3197, hsa-mir-3198-2, hsa-mir-3199-2, hsa-mir-32, hsa-mir-3200, hsa-mir-3202-1, hsa-mir-320a, hsa-mir-320b-1, hsa-mir-320b-2, hsa-mir-320e, hsa-mir-326, hsa-mir-330, hsa-mir-338, hsa-mir-339, hsa-mir-33a, hsa-mir-33b, hsa-mir-340, hsa-mir-342, hsa-mir-345,
hsa-mir-34a, hsa-mir-34b, hsa-mir-34c, hsa-mir-3529, hsa-mir-3605, hsa-mir-3609, hsa-mir-361, hsa-mir-3610, hsa-mir-3611, hsa-mir-3613, hsa-mir-3614, hsa-mir-3615, hsa-mir-3618, hsa-mir-3619, hsa-mir-362, hsa-mir-3620, hsa-mir-3621, hsa-mir-3622b, hsa-mir-3648-2, hsa-mir-3649, hsa-mir-3650, hsa-mir-3651, hsa-mir-3652, hsa-mir-3654, hsa-mir-3655,
hsa-mir-3657, hsa-mir-3658, hsa-mir-3659, hsa-mir-365a, hsa-mir-365b, hsa-mir-3662, hsa-mir-3663, hsa-mir-3666, hsa-mir-3671, hsa-mir-3677, hsa-mir-3678, hsa-mir-3680-1, hsa-mir-3680-2, hsa-mir-3684, hsa-mir-3688-2, hsa-mir-3689a, hsa-mir-3689b, hsa-mir-3689c, hsa-mir-3689d-1, hsa-mir-3689d-2, hsa-mir-3689e, hsa-mir-3689f, hsa-mir-3691, hsa-mir-3692, hsa-mir-370,
hsa-mir-372, hsa-mir-373, hsa-mir-375, hsa-mir-376c, hsa-mir-378a, hsa-mir-378d-2, hsa-mir-378i, hsa-mir-378j, hsa-mir-382, hsa-mir-3908, hsa-mir-3909, hsa-mir-3912, hsa-mir-3913-1, hsa-mir-3913-2, hsa-mir-3916, hsa-mir-3917, hsa-mir-3919, hsa-mir-3920, hsa-mir-3922, hsa-mir-3925, hsa-mir-3926-1, hsa-mir-3926-2, hsa-mir-3928, hsa-mir-3935, hsa-mir-3936,
hsa-mir-3938, hsa-mir-3939, hsa-mir-3940, hsa-mir-3941, hsa-mir-3942, hsa-mir-3943, hsa-mir-3944, hsa-mir-3960, hsa-mir-3972, hsa-mir-3973, hsa-mir-3978, hsa-mir-422a, hsa-mir-423, hsa-mir-424, hsa-mir-425, hsa-mir-4252, hsa-mir-4254, hsa-mir-4256, hsa-mir-4257, hsa-mir-4258, hsa-mir-4259, hsa-mir-4260, hsa-mir-4263, hsa-mir-4270, hsa-mir-4279,
hsa-mir-4281, hsa-mir-4284, hsa-mir-4285, hsa-mir-429, hsa-mir-4292, hsa-mir-4293, hsa-mir-4295, hsa-mir-4296, hsa-mir-4298, hsa-mir-4299, hsa-mir-4301, hsa-mir-4306, hsa-mir-4308, hsa-mir-4312, hsa-mir-4315-1, hsa-mir-4315-2, hsa-mir-4320, hsa-mir-4323, hsa-mir-4325, hsa-mir-4326, hsa-mir-4329, hsa-mir-4422, hsa-mir-4424, hsa-mir-4428, hsa-mir-4429,
hsa-mir-4434, hsa-mir-4435-1, hsa-mir-4435-2, hsa-mir-4436a, hsa-mir-4436b-1, hsa-mir-4438, hsa-mir-4440, hsa-mir-4441, hsa-mir-4442, hsa-mir-4444-1, hsa-mir-4446, hsa-mir-4448, hsa-mir-4449, hsa-mir-4450, hsa-mir-4451, hsa-mir-4453, hsa-mir-4458, hsa-mir-4467, hsa-mir-4469, hsa-mir-4470, hsa-mir-4472-1, hsa-mir-4473, hsa-mir-4474, hsa-mir-4477b, hsa-mir-4479,
hsa-mir-4480, hsa-mir-4482, hsa-mir-4485, hsa-mir-4492, hsa-mir-4498, hsa-mir-4499, hsa-mir-449a, hsa-mir-449b, hsa-mir-449c, hsa-mir-4500, hsa-mir-4501, hsa-mir-4503, hsa-mir-4504, hsa-mir-4505, hsa-mir-4506, hsa-mir-4508, hsa-mir-4511, hsa-mir-4512, hsa-mir-4513, hsa-mir-4514, hsa-mir-4515, hsa-mir-4516, hsa-mir-4517, hsa-mir-4519, hsa-mir-452,
hsa-mir-4520-2, hsa-mir-4521, hsa-mir-4522, hsa-mir-4523, hsa-mir-4525, hsa-mir-4529, hsa-mir-4530, hsa-mir-4533, hsa-mir-4534, hsa-mir-4536-1, hsa-mir-4536-2, hsa-mir-454, hsa-mir-455, hsa-mir-4632, hsa-mir-4633, hsa-mir-4634, hsa-mir-4635, hsa-mir-4637, hsa-mir-4638, hsa-mir-4639, hsa-mir-4640, hsa-mir-4641, hsa-mir-4642, hsa-mir-4644, hsa-mir-4646,
hsa-mir-4647, hsa-mir-4648, hsa-mir-4651, hsa-mir-4653, hsa-mir-4654, hsa-mir-4655, hsa-mir-4657, hsa-mir-4658, hsa-mir-4659a, hsa-mir-4660, hsa-mir-4664, hsa-mir-4665, hsa-mir-4666a, hsa-mir-4667, hsa-mir-4668, hsa-mir-4669, hsa-mir-4671, hsa-mir-4672, hsa-mir-4673, hsa-mir-4674, hsa-mir-4676, hsa-mir-4677, hsa-mir-4680, hsa-mir-4681, hsa-mir-4683,
hsa-mir-4685, hsa-mir-4686, hsa-mir-4687, hsa-mir-4688, hsa-mir-4690, hsa-mir-4691, hsa-mir-4692, hsa-mir-4695, hsa-mir-4698, hsa-mir-4700, hsa-mir-4701, hsa-mir-4706, hsa-mir-4707, hsa-mir-4709, hsa-mir-4710, hsa-mir-4712, hsa-mir-4714, hsa-mir-4715, hsa-mir-4716, hsa-mir-4721, hsa-mir-4722, hsa-mir-4723, hsa-mir-4724, hsa-mir-4725, hsa-mir-4726,
hsa-mir-4727, hsa-mir-4728, hsa-mir-4729, hsa-mir-4730, hsa-mir-4731, hsa-mir-4733, hsa-mir-4734, hsa-mir-4738, hsa-mir-4739, hsa-mir-4741, hsa-mir-4742, hsa-mir-4743, hsa-mir-4744, hsa-mir-4745, hsa-mir-4747, hsa-mir-4748, hsa-mir-4749, hsa-mir-4750, hsa-mir-4751, hsa-mir-4753, hsa-mir-4754, hsa-mir-4755, hsa-mir-4756, hsa-mir-4757, hsa-mir-4761,
hsa-mir-4762, hsa-mir-4763, hsa-mir-4764, hsa-mir-4765, hsa-mir-4766, hsa-mir-4767, hsa-mir-4768, hsa-mir-4769, hsa-mir-4771-2, hsa-mir-4774, hsa-mir-4775, hsa-mir-4777, hsa-mir-4779, hsa-mir-4781, hsa-mir-4782, hsa-mir-4784, hsa-mir-4785, hsa-mir-4786, hsa-mir-4787, hsa-mir-4789, hsa-mir-4790, hsa-mir-4793, hsa-mir-4795, hsa-mir-4796, hsa-mir-4797,
hsa-mir-4799, hsa-mir-4800, hsa-mir-4802, hsa-mir-4804, hsa-mir-483, hsa-mir-484, hsa-mir-486-1, hsa-mir-489, hsa-mir-491, hsa-mir-497, hsa-mir-4999, hsa-mir-499a, hsa-mir-5001, hsa-mir-5003, hsa-mir-5004, hsa-mir-5006, hsa-mir-5008, hsa-mir-5009, hsa-mir-500a, hsa-mir-500b, hsa-mir-501, hsa-mir-5010, hsa-mir-502, hsa-mir-5047, hsa-mir-5087,
hsa-mir-5088, hsa-mir-5089, hsa-mir-5090, hsa-mir-5091, hsa-mir-5092, hsa-mir-5093, hsa-mir-5094, hsa-mir-5187, hsa-mir-5188, hsa-mir-5189, hsa-mir-5191, hsa-mir-5192, hsa-mir-5193, hsa-mir-5194, hsa-mir-521-1, hsa-mir-522, hsa-mir-532, hsa-mir-544b, hsa-mir-548aa-2, hsa-mir-548ac, hsa-mir-548ah, hsa-mir-548ak, hsa-mir-548al, hsa-mir-548am, hsa-mir-548an,
hsa-mir-548ap, hsa-mir-548aq, hsa-mir-548ar, hsa-mir-548as, hsa-mir-548at, hsa-mir-548aw, hsa-mir-548b, hsa-mir-548bb, hsa-mir-548c, hsa-mir-548d-1, hsa-mir-548d-2, hsa-mir-548e, hsa-mir-548f-1, hsa-mir-548f-2, hsa-mir-548h-1, hsa-mir-548j, hsa-mir-548k, hsa-mir-548l, hsa-mir-548n, hsa-mir-548o-2, hsa-mir-548q, hsa-mir-548s, hsa-mir-548u, hsa-mir-548v, hsa-mir-548x,
hsa-mir-548z, hsa-mir-550a-1, hsa-mir-550a-2, hsa-mir-550a-3, hsa-mir-551a, hsa-mir-553, hsa-mir-554, hsa-mir-555, hsa-mir-556, hsa-mir-5572, hsa-mir-558, hsa-mir-5581, hsa-mir-5582, hsa-mir-5584, hsa-mir-5585, hsa-mir-5586, hsa-mir-5587, hsa-mir-5588, hsa-mir-559, hsa-mir-561, hsa-mir-562, hsa-mir-564, hsa-mir-567, hsa-mir-568, hsa-mir-5682,
hsa-mir-5684, hsa-mir-5687, hsa-mir-5688, hsa-mir-569, hsa-mir-5690, hsa-mir-5692b, hsa-mir-5692c-2, hsa-mir-5694, hsa-mir-5695, hsa-mir-5696, hsa-mir-5697, hsa-mir-5699, hsa-mir-570, hsa-mir-5700, hsa-mir-5703, hsa-mir-5704, hsa-mir-5706, hsa-mir-5707, hsa-mir-5708, hsa-mir-571, hsa-mir-574, hsa-mir-575, hsa-mir-576, hsa-mir-578, hsa-mir-5787,
hsa-mir-579, hsa-mir-580, hsa-mir-581, hsa-mir-582, hsa-mir-583, hsa-mir-585, hsa-mir-586, hsa-mir-588, hsa-mir-589, hsa-mir-590, hsa-mir-591, hsa-mir-593, hsa-mir-595, hsa-mir-596, hsa-mir-597, hsa-mir-601, hsa-mir-602, hsa-mir-603, hsa-mir-604, hsa-mir-605, hsa-mir-606, hsa-mir-607, hsa-mir-6070, hsa-mir-6075, hsa-mir-6077,
hsa-mir-6079, hsa-mir-608, hsa-mir-6080, hsa-mir-6081, hsa-mir-6084, hsa-mir-6089-1, hsa-mir-6089-2, hsa-mir-609, hsa-mir-6090, hsa-mir-611, hsa-mir-612, hsa-mir-6124, hsa-mir-6125, hsa-mir-613, hsa-mir-6133, hsa-mir-615, hsa-mir-616, hsa-mir-6165, hsa-mir-617, hsa-mir-618, hsa-mir-619, hsa-mir-620, hsa-mir-621, hsa-mir-623, hsa-mir-624,
hsa-mir-625, hsa-mir-627, hsa-mir-628, hsa-mir-629, hsa-mir-632, hsa-mir-634, hsa-mir-635, hsa-mir-636, hsa-mir-637, hsa-mir-638, hsa-mir-639, hsa-mir-640, hsa-mir-641, hsa-mir-642a, hsa-mir-643, hsa-mir-644a, hsa-mir-647, hsa-mir-648, hsa-mir-6499, hsa-mir-6501, hsa-mir-6502, hsa-mir-6504, hsa-mir-6505, hsa-mir-6506, hsa-mir-6508,
hsa-mir-6509, hsa-mir-6510, hsa-mir-6511a-1, hsa-mir-6511b-1, hsa-mir-6511b-2, hsa-mir-6513, hsa-mir-6514, hsa-mir-6515, hsa-mir-6516, hsa-mir-652, hsa-mir-6529, hsa-mir-653, hsa-mir-657, hsa-mir-658, hsa-mir-659, hsa-mir-660, hsa-mir-661, hsa-mir-663a, hsa-mir-664a, hsa-mir-664b, hsa-mir-671, hsa-mir-6715a, hsa-mir-6715b, hsa-mir-6716, hsa-mir-6717,
hsa-mir-6719, hsa-mir-6721, hsa-mir-6726, hsa-mir-6727, hsa-mir-6728, hsa-mir-6729, hsa-mir-6730, hsa-mir-6731, hsa-mir-6732, hsa-mir-6733, hsa-mir-6734, hsa-mir-6735, hsa-mir-6736, hsa-mir-6737, hsa-mir-6738, hsa-mir-6739, hsa-mir-6740, hsa-mir-6741, hsa-mir-6742, hsa-mir-6743, hsa-mir-6745, hsa-mir-6746, hsa-mir-6747, hsa-mir-6748, hsa-mir-6749,
hsa-mir-675, hsa-mir-6750, hsa-mir-6751, hsa-mir-6752, hsa-mir-6753, hsa-mir-6754, hsa-mir-6755, hsa-mir-6756, hsa-mir-6757, hsa-mir-6758, hsa-mir-6759, hsa-mir-676, hsa-mir-6760, hsa-mir-6761, hsa-mir-6762, hsa-mir-6763, hsa-mir-6764, hsa-mir-6766, hsa-mir-6767, hsa-mir-6768, hsa-mir-6769a, hsa-mir-6769b, hsa-mir-6770-1, hsa-mir-6770-2, hsa-mir-6770-3,
hsa-mir-6772, hsa-mir-6773, hsa-mir-6774, hsa-mir-6775, hsa-mir-6776, hsa-mir-6777, hsa-mir-6778, hsa-mir-6779, hsa-mir-6780a, hsa-mir-6780b, hsa-mir-6781, hsa-mir-6782, hsa-mir-6783, hsa-mir-6784, hsa-mir-6785, hsa-mir-6786, hsa-mir-6787, hsa-mir-6789, hsa-mir-6790, hsa-mir-6791, hsa-mir-6792, hsa-mir-6793, hsa-mir-6794, hsa-mir-6796, hsa-mir-6797,
hsa-mir-6798, hsa-mir-6799, hsa-mir-6800, hsa-mir-6801, hsa-mir-6802, hsa-mir-6803, hsa-mir-6804, hsa-mir-6805, hsa-mir-6806, hsa-mir-6807, hsa-mir-6809, hsa-mir-6810, hsa-mir-6811, hsa-mir-6812, hsa-mir-6813, hsa-mir-6814, hsa-mir-6815, hsa-mir-6816, hsa-mir-6817, hsa-mir-6818, hsa-mir-6819, hsa-mir-6820, hsa-mir-6821, hsa-mir-6822, hsa-mir-6823,
hsa-mir-6824, hsa-mir-6825, hsa-mir-6826, hsa-mir-6827, hsa-mir-6828, hsa-mir-6829, hsa-mir-6830, hsa-mir-6831, hsa-mir-6832, hsa-mir-6833, hsa-mir-6834, hsa-mir-6835, hsa-mir-6836, hsa-mir-6837, hsa-mir-6838, hsa-mir-6839, hsa-mir-6840, hsa-mir-6842, hsa-mir-6843, hsa-mir-6844, hsa-mir-6845, hsa-mir-6846, hsa-mir-6847, hsa-mir-6848, hsa-mir-6849,
hsa-mir-6850, hsa-mir-6851, hsa-mir-6852, hsa-mir-6853, hsa-mir-6854, hsa-mir-6855, hsa-mir-6856, hsa-mir-6857, hsa-mir-6858, hsa-mir-6859-1, hsa-mir-6859-3, hsa-mir-6860, hsa-mir-6861, hsa-mir-6862-1, hsa-mir-6862-2, hsa-mir-6864, hsa-mir-6865, hsa-mir-6866, hsa-mir-6867, hsa-mir-6868, hsa-mir-6869, hsa-mir-6870, hsa-mir-6871, hsa-mir-6872, hsa-mir-6873,
hsa-mir-6874, hsa-mir-6875, hsa-mir-6876, hsa-mir-6877, hsa-mir-6878, hsa-mir-6879, hsa-mir-6880, hsa-mir-6881, hsa-mir-6882, hsa-mir-6883, hsa-mir-6884, hsa-mir-6885, hsa-mir-6886, hsa-mir-6887, hsa-mir-6888, hsa-mir-6889, hsa-mir-6890, hsa-mir-6891, hsa-mir-6892, hsa-mir-6893, hsa-mir-6894, hsa-mir-6895, hsa-mir-7-1, hsa-mir-7-3, hsa-mir-7106,
hsa-mir-7107, hsa-mir-7108, hsa-mir-7109, hsa-mir-711, hsa-mir-7110, hsa-mir-7111, hsa-mir-7112, hsa-mir-7113, hsa-mir-7114, hsa-mir-7150, hsa-mir-7155, hsa-mir-7157, hsa-mir-7161, hsa-mir-7162, hsa-mir-718, hsa-mir-744, hsa-mir-760, hsa-mir-761, hsa-mir-762, hsa-mir-765, hsa-mir-766, hsa-mir-769, hsa-mir-770, hsa-mir-7703, hsa-mir-7704,
hsa-mir-7705, hsa-mir-7706, hsa-mir-7843, hsa-mir-7845, hsa-mir-7846, hsa-mir-7847, hsa-mir-7848, hsa-mir-7850, hsa-mir-7851, hsa-mir-7854, hsa-mir-7855, hsa-mir-7856, hsa-mir-7973-2, hsa-mir-7974, hsa-mir-7976, hsa-mir-8055, hsa-mir-8059, hsa-mir-8063, hsa-mir-8064, hsa-mir-8066, hsa-mir-8070, hsa-mir-8072, hsa-mir-8075, hsa-mir-8077, hsa-mir-8078,
hsa-mir-8082, hsa-mir-8085, hsa-mir-8086, hsa-mir-8485, hsa-mir-877, hsa-mir-9-1, hsa-mir-9-2, hsa-mir-9-3, hsa-mir-921, hsa-mir-922, hsa-mir-92a-1, hsa-mir-92b, hsa-mir-93, hsa-mir-933, hsa-mir-935, hsa-mir-937, hsa-mir-938, hsa-mir-939, hsa-mir-940, hsa-mir-941-1, hsa-mir-941-2, hsa-mir-941-3, hsa-mir-941-4, hsa-mir-941-5, hsa-mir-942,
hsa-mir-943, hsa-mir-95, hsa-mir-96, hsa-mir-9718, hsa-mir-98, hsa-mir-9851, hsa-mir-9898, hsa-mir-9899, hsa-mir-9902-1, hsa-mir-9902-2, hsa-mir-9986, hsa-mir-99a, hsa-mir-99b

microRNA set: HIF1A
